GO term: histidinol-phosphatase activity
Species: Pseudomonas aeruginosa PAO1
Database: Gene Ontology annotations
Description: Catalysis of the reaction: L-histidinol phosphate + H2O = L-histidinol + phosphate.
Identifier: GO:0004401
Parent terms: is a phosphatase activity
Aspect: molecular function
Evidence codes: IEA electronic annotation

Genes annotated directly (2):
- PA0335 (hypothetical protein): enables, IEA
- PA1143 (hypothetical protein): enables, IEA
